# UAGGGAA

Organism: Mus musculus
Source: miEAA, miRBase Seed family mature

microRNAs (1):
- mmu-miR-1258-3p
